Organism: Homo sapiens
Source: Enrichr library Tissue Protein Expression from ProteomicsDB
Set type: proteins with high abundance in a cell line or tissue by mass spectrometry
Resource: https://www.proteomicsdb.org/

Genes (301):
AASDH, ABCA12, ABCA13, ABCA7, ABCC9, ABCD4, ACVR2A, ADAM17, ADGRL3, AFAP1, AGMAT, AGPAT4, AIF1L, ANO10, ANO3, ANP32D, ANXA9, ARHGAP15, ARHGAP29, ARHGEF16, ARHGEF25, ASIC4, ATF7IP, ATG16L1, ATP11C,
ATP9A, BBLN, BCL2L12, BEX4, BHLHE40, BOLL, BRD10, BRIP1, BRPF3, BUB1, BUD13, C1orf105, C1QTNF12, C5orf52, CCDC85A, CCNA2, CCNE1, CCNP, CCNT2, CDH6, CDKN2A, CELSR1, CEND1, CFAP298, CGNL1,
CHCHD4, CHD8, CHPT1, CLDN3, CLDN6, CLDN7, CLDN9, CMTM4, COX15, COX19, CPLX3, CPNE8, CSDC2, CYP2B6, CYP4F22, DLG3, DMAC2, DMAP1, DMGDH, DNAH10, DNAJB7, DNAJC30, DSC2, EFNB2, EGLN3,
EPS8L1, ERBB4, ERFE, ERN1, ESAM, ESPNL, ESRP1, ESS2, EVI5, EXD2, EXTL1, FAM186A, FAM222B, FASTKD1, FAT2, FER1L6-AS1, FGFR1, FIRRM, FNBP1L, FRY, FZD6, GALC, GALNT3, GATAD2B, GBA2,
GFER, GINS1, GLDC, GLT8D1, GMEB2, GSC2, GSDMA, H3-5, HCK, HDAC7, HES6, HIPK3, HLTF, HOXC13, ID2, IFI44, IFIT2, IGSF10, IL12B, INTS4, IQCB1, IRS2, ITGB8, IVNS1ABP, KANSL3,
KCNG1, KCNQ5, KCTD19, KDM2A, KDM3B, KDM6B, KHDC4, KIF16B, KIF17, KIF20A, KLB, KLHL14, KRT31, KRT77, KRTAP6-1, KY, LAMA3, LENG1, LGI3, LINGO4, LPCAT4, LRRC8D, LRRFIP2, LSR, LTBP1,
LYST, MAX, MCM3AP, MCOLN2, MCRIP2, MCRS1, MED22, MED26, MED29, MEST, METTL3, MICU1, MIIP, MMP20, MORF4L2, MPEG1, MRPL12, MRPL39, MRPS7, MTARC1, MUC16, MYCBP2, MYH7B, NAALADL1, NANOS1,
NDST1, NEURL3, NFXL1, NIPA1, NKD1, NLK, NME4, NPHS2, NSRP1, OPHN1, OTOG, PAK1, PASK, PCDH15, PCDHA8, PCDHB14, PDE11A, PEDS1, PHF23, PIH1D1, PLCD3, PLEKHF1, PLEKHG2, PLPP3, PLPP6,
PMS2, POLD3, POLE, POLR2D, POU2F1, PPP1R14A, PPP1R14C, PPP4R4, PRCC, PREX2, PSEN1, PTGS1, PTPN4, PUS7L, PWP2, RAB25, RAB40C, RASGRP4, RBBP8, RBL1, RET, RNF150, RNF31, RYR2, SAMD4B,
SCAF4, SCD5, SCT, SDF2, SEMA3G, SFT2D3, SFXN2, SHQ1, SIGLEC12, SLC17A8, SLC22A23, SLC34A2, SLC35B1, SMPDL3B, SNX14, SNX20, SORL1, SPAG5, SPATA7, SPON1, SPRY1, SSNA1, ST14, STAU2, SUSD2,
SYNE2, SYNPR, TAF10, TAF1C, TAF4, TBCK, TCERG1L, TCTN3, TDRKH, TERT, TEX9, TIMM21, TLCD1, TM4SF1, TMEM100, TMEM192, TMEM94, TRHDE, TRIM67, TSC2, TTC17, TTC7A, TXLNG, UBE2J2, UBIAD1,
USF2, USP19, USP44, WAPL, WDR17, WDR36, WDR83OS, YAF2, YPEL1, ZC3H14, ZCCHC8, ZDHHC13, ZHX2, ZMYM3, ZNF222, ZNF281, ZNF319, ZNF324, ZNF41, ZNF425, ZNF436, ZNF581, ZNF598, ZNF638, ZNF800,
ZNF865

Set: OVCAR-3 cell
